Organism: Homo sapiens
Source: ChEA3 tissue library, osteoblast
Content: genes co-expressed with the factor in samples of this tissue

Co-expressed genes (300):
RELA, PANK4, KLF16, ARHGDIA, SHB, PPP6R1, AP2A2, CSRNP1, GDI1, BRPF1, FXR2, NCLN, NCOR2, MYC, SCAF1, GSK3A, FOXP4, RIC8A, DLX2, OTUD5, ZNF408, TBC1D10B, PFKP, MED15, PRKCSH,
GNAI2, ALDOA, CANT1, BCAR1, VPS37B, LMF2, TGFB1, HM13, ARF1, DPP9, DNAJC11, GRK2, REEP4, MAP7D1, SLC16A3, RAVER1, NAGS, STRN4, TBL2, BCKDK, RAB35, RP11-343C2.11, SF3B2, PIAS4, UBE2O,
PPAN, VPS33B, PLAGL2, POLRMT, MIER2, BRSK1, PACSIN2, EIF3B, PPP5C, GNA11, DBN1, RBM10, PSMD2, NOC2L, CNOT3, PTPN9, PRCC, RAB40C, NELFB, CCDC9, SIPA1L3, ZNF777, CSK, PTBP1, STIP1,
FXYD5, RAB1B, HDHD5, NUDCD3, DNAJC5, RELT, POLR3A, KLC2, SIRT6, STK40, ENO1, PLAUR, FURIN, USP11, SCYL1, SRP68, SERTAD3, SMTN, PFN1, MAP1S, ATG4D, FAM131C, AP1B1, GNAS, USP5,
PGAM1, SLC35B2, SYDE1, KCTD5, GMEB2, CNIH2, DNM2, GRB2, UBE2Z, MBOAT7, PPME1, PRKCD, JPT2, PFKL, CABLES2, SH3GL1, RFX1, ASCC2, DDX41, TRPC4AP, PTPRF, KIAA1191, IGF2BP3, ZBTB17, TRIM28,
ZC3H18, DHX16, SZRD1, SLC4A2, DBNL, PHC2, SLC35A4, U2AF2, ZNF598, HGS, PLIN3, CD274, NAT10, TMEM222, KHSRP, SLC2A1, WDR45B, VARS1, NT5DC2, TMED9, PTPN1, AKT1, EEFSEC, POU3F1, TEAD3,
PDAP1, FKBP1A, SH2B3, AMPD2, TMEM214, CNPPD1, NSFL1C, VPS4A, SGTA, GNB2, PPP2R1A, SLC35A2, STX1A, RAMACL, MAP2K1, FOSL1, CMIP, SPINDOC, RCOR2, CDC37, SMPD4, PPP1R18, MBLAC1, SPDYE3, GNB1,
PTDSS1, MYDGF, GPKOW, TUT1, HIC2, PLCB3, PXN, GPRIN1, BRD9, PHRF1, MPP2, PREP, EPN1, FRS3, TWF2, SLC52A2, NRSN2, SLC19A1, NACC1, SHLD2P1, MARK2, TMEM39B, REXO1, IER3, EIF4H,
B4GALT3, TAGLN2, LYPLA2, CHMP1A, CHTF8, HK1, CFL1, IGHMBP2, MDH2, SACK1G, C3orf52, DUS2, CAPN1, FARSA, ABCF3, CFAP58, ZMYND8, ATXN7L3, DDA1, BAG6, PELO, GALE, BAG3, IMPDH1, SF3B4,
C2CD4C, HNRNPUL1, ZNF574, DCAF15, ATAD3A, OGDH, DHX38, CSNK2A1, TPI1, CD2BP2, PRPF4, PMPCA, CPTP, LOXL2, KIAA2013, YKT6, SYTL5, MLF2, DNAAF5, HIVEP3, SEC23B, LPCAT1, SMARCA4, RBM4, SURF4,
RBM14, ZNF212, TUBB6, FNTB, GNA12, PRKAR1B, ALOXE3, ZBTB9, VAV2, ZDHHC18, ALAS1, KDELR1, ELK3, PES1, ZBTB45, EDC3, SEZ6L2, CSNK1E, WBP11, NPLOC4, RAB5C, ARHGEF1, DPH2, PHF23, CLPTM1,
FERMT3, ACTN4, VDAC1, PITPNM1, PHF13, TOMM34, NRIP3, CD99, TRIM11, PRPF6, PLOD1, SH2B2, CCAR2, CCDC22, AP2A1, TMEM177, POLDIP3, ANO7, IKBKG, MT2A, MEPCE, SYCE2, ERF, RHOC, GAPDHP65

Transcription factor: ZNF653 (zinc finger protein 653)
